Gene list: muscle contraction (GO:0006936)
Species: Caenorhabditis elegans
Database: WormEnrichr library Coexpression Predicted GO Biological Process 2018
Set type: genes predicted for the term from their co-expression with genes already linked to it

Genes (164):
ccch-1, unc-105, pat-12, soc-2, ctsa-3.1, abts-3, uig-1, tmc-1, plc-1, frm-3, cca-1, kin-2, csq-1, ctsa-2, haf-4, jph-1, gtl-1, slo-1, klu-1, prdh-1, fut-8, unc-15, unc-14, tnt-4, unc-96,
kin-36, dhhc-2, asb-2, mup-2, dyc-1, exc-5, smp-2, C14H10.3, scpl-1, pdfr-1, ist-1, nlg-1, rig-6, mlc-2, acy-1, gbb-1, adt-2, clip-1, ncr-1, eps-8, B0303.11, unc-13, ceh-18, mans-2, pcp-1,
ipp-5, lgc-39, fbl-1, ZC190.4, haf-9, tat-2, sem-4, snf-3, nep-2, F43B10.1, unc-68, gon-1, trak-1, fkh-9, vha-20, set-30, let-756, nhx-2, gcy-28, him-4, alp-1, F35H10.10, tni-4, atgp-1, pde-4,
unc-49, saeg-1, got-1.2, acy-3, cpz-2, gar-3, tom-1, pcp-3, slo-2, mrp-1, egl-8, gas-1, egl-15, dlk-1, lin-2, unc-41, F44A2.5, emb-9, pat-2, lin-18, mca-3, kcc-2, mlk-1, myo-3, unc-82,
unc-43, svh-2, ace-2, egl-19, avr-14, unc-103, vha-5, unc-52, mca-2, unc-83, hif-1, unc-9, F21D12.3, ccb-1, unc-36, unc-10, lin-14, hlh-11, vha-12, aldo-1, snf-11, lat-2, kin-29, tnt-2, mec-5,
cpna-1, deb-1, twk-8, unc-22, nac-3, myo-1, pxl-1, unc-89, nhl-1, zipt-13, hlh-30, camt-1, tax-6, unc-80, lev-11, sma-5, kin-1, aat-5, mlc-1, pept-1, ras-1, act-5, egl-13, madf-9, catp-7,
aqp-7, rfip-1, pde-6, R07E3.1, hda-4, nkb-1, cdk-14, feh-1, tag-343, nkb-3, C18B2.5, tpa-1, vha-16, bar-1
